# ZNF212 (zinc finger protein 212)

Organism: Homo sapiens
Source: ChEA3 tissue library, hematopoietic
Content: genes co-expressed with the factor in samples of this tissue

Co-expressed genes (300):
OR7E35P, RP4-814D15.2, RP11-819M15.2, CFAP126, PNMA6A, BARHL2, RNF150, MRPL4, LRGUK, IL18, RMDN3, RBMS2, SAMD10, LRRC37BP1, BRD1, RP11-390F4.2, DPY19L3, ENTR1, OBI1, MLLT1, PRKAA2, NEK3, AC073610.5, RBMXL1, TLE6,
UHMK1, CCDC74BP1, BMS1P8, RP11-333A23.2, FRAT1, FBXL15, RPL23AP31, NICOL1, RNF114, TMA16, DLEU1, SHLD2, MTATP6P18, SNRPFP1, ADK, TXLNG, UBE2K, FAM221B, PABPC1L2B, TPTE2P1, RECQL5, CTD-2024I7.1, RP11-375A20.1, HNRNPA1P13, NPTN,
TGFB1I1, COX7B2, CTD-2015H6.2, RP11-12M9.3, AC005786.3, NKX6-2, LDLRAD2, PLCD3, XYLB, ASB4, MTND2P8, MCRIP1, LCNL1, PGAP1, RPL23AP38, MYOT, EEF1A1P4, NAP1L1P3, ATAD1, RPL21P103, GRIA1, RP4-791K14.2, DCAKD, RRBP1, KCNMB3,
SEMA4A, NFIX, RAC1, DNM1L, ATPAF2, CUL4A, NUP160, CREG2, AC069542.1, COMMD3, ANKRD23, RAB1B, BRCC3, RP11-574F21.3, DACH1, CPT1B, CPNE3, EMC8, FKBP2, RNF166, RCCD1, MRPS17P1, TLCD2, HINFP, RARS1P1,
KCTD7, FAM209A, ANKRD11, TMEM131, UBE2M, PRKN, PWP1, SPATA33, GGA1, GPRC5C, SETD2, DIMT1, CYB5A, ZNF70, AP2A2, RP11-104C4.6, PRPF38AP2, AC008155.1, RPSAP11, OGFR, BACE1, RP11-2J18.1, RPS27AP1, GTPBP3, CPSF7,
SFT2D3, KAT8, GPR32, KCNK3, HMGN1P10, MRTO4, FBXO3, LDB1, ARL8B, DDAH2, NME9, MOAP1, AMZ1, SPTLC1P4, MED22, GPATCH2L, SHLD2P1, PANX2, RP11-51L5.7, MTND5P9, FAM149A, ATP6V1A, GALNT14, RPL3P5, IHO1,
MTCO3P28, RIMKLB, AC141586.5, RARRES2P2, FRG2C, RHBG, PIK3IP1, TRIM25, MPPE1, NDUFS5P3, RP1-159A19.3, ACSF2, SEL1L, KHDC4, OTULIN, MAT2A, ZNF445, AC003006.7, SCFD1, MAFK, RP4-701O16.5, RPL12P15, VPS28, CTD-2063L20.1, RPS27AP2,
CYP20A1, STAMBPL1, CIB1, LYPD4, MFSD2A, CCDC85C, ZNF44, SLC4A5, STRAP, C2orf69, TRPM7, CSNK1D, RBPJ, PELI1, TAOK2, RGR, DHRS7B, RP11-467J12.4, ADGRG4, MTND5P12, FNBP4, TRMO, TRMT1, RNF121, ZNF251,
CMB9-22P13.1, EXOSC7, RP11-335F8.2, GTF2IP1, PDE12, CYTH1, STX6, ADRM1, ZNHIT6, CPM, P2RX6P, GCAT, THOC2, RPL13AP3, OSGIN2, SRGAP3, NBPF8, UPF3AP2, USHBP1, RP11-570G20.1, CAMKK2, LAT, DMAC2L, MAS1, EXOSC10,
NACC2, RPL27AP8, RP11-824M15.3, PTGR2, RP11-162A12.3, MTCO3P13, RP11-292B8.2, HSP90AB2P, ACOT13, C1orf159, PDCD7, RPL21P42, SHISAL1, RP11-192H23.4, GIT2, SCML2, LL22NC03-80A10.6, RPL7P33, RMC1, RLIM, OR4A14P, CTB-164L20.1, OR2T29, ENPP3, NME4,
RAC1P2, EFCAB12, PKD1L2, NDFIP2, RSAD1, RP11-141C7.5, RP11-51L5.5, PIDD1, FRMD4A, MIEF2, PNPLA3, POTEH, SCN7A, OPA1, ARID5A, YWHAB, COQ10A, DGCR6L, AC005019.2, MIP, RP11-106D4.3, ZNF117, HMGB1P37, NFS1, DYNC1H1,
RNMT, RP11-168J18.6, RABL6, DEUP1, RP11-796G6.1, PET100, MTND3P25, TCFL5, TAF1B, AC006026.9, ZNF619, SLC4A1AP, RP11-649E7.8, SREK1IP1, PTDSS2, FRG1CP, TMUB2, SLC16A12, UBL5, IFIT5, RP3-347M6.1, RP11-397P13.6, RP11-347C12.3, GHR, SYF2
